Organism: Gallus gallus
Source: miRDB v6.0
Method: targets predicted by MirTarget, scored from 50 to 100; a score above 80 is most likely real

Predicted targets, score 80 to 90 (169):
AARSD1, ADAMTSL3, ADGRB3, AGFG1, ANKRD40, AP1G1, APBB2, ARHGAP42, ARHGEF18, ARL11, ARRDC4, ARV1, ATP11C, BAG4, BCL6, BEND5, BMF, BRICD5, BTAF1, C6orf62, CANT1, CCDC148, CCDC85C, CDCP1, CDK17,
CDK8, CHN2, CHST3, CIMIP1, CLASP2, CLCN3, CLPX, CLTB, CNOT2, COL19A1, CRYL1, CUL4B, DAB2IP, DOT1L, DST, EIF3A, EPHB2, ERCC6L, ETNPPL, FAM219A, FAM78A, FRAS1, G3BP1, GABBR2, GAS7,
GATAD2A, GATSL2, GFPT1, GREM2, GRK5, GUF1, HAPLN3, HECA, HGSNAT, HIF1AN, HLF, IL18, ILDR2, IMPDH2, JAM3, JMY, KCTD10, KDM4A, KIAA2013, KIF11, KIF16B, KIF21B, KIF5C, LDLRAP1, LGI2,
LMF1, LOC101749287, LOC426626, LRRTM1, LRRTM2, LXN, LYPD1, LYSMD2, MAP4, MARCHF4, MBNL3, MEF2A, MIA3, MIEF1, MRPL38, MTFR1, NAA50, NEURL1B, NFATC2, NPY6R, NRBP1, NT5C2, NUDT14, NUDT2, OGFR,
OPN3, OR5AS1, P4HA1, PARD3B, PDS5B, PFN2, PHPT1L, PIP5K1C, PKD1, PKP1, PLAGL2, PLCL1, PLEKHO2, POLDIP2, POMGNT1, PPA2, PPM1L, PRCP, PTDSS2, PTPRT, PUS7L, RABL3, RAD51B, RAI14, RAP1GAP2,
RCBTB2, RD3, REPS2, RIC3, RNF44, RPTOR, RREB1, SCUBE2, SGK3, SHB, SIX5, SLC38A12, SLC45A3, SLC6A20, SLC9A7, ST3GAL2, STON1, STOX2, SUCLA2, SUDS3, TAFA3, TENM1, TMED10, TMEM115, TMEM8B,
TNPO1, TOLLIP, TOR1AIP1, TPD52, TPRG1L, TRAPPC8, UBE2F, UBE2V2, USP45, VASH2, VGLL2, VPS53, WASF2, WDCP, WDR89, XKR6, YAE1D1, ZBTB38, ZBTB46

Predicted targets, score 90 to 100 (82):
- EPB41L4A (erythrocyte membrane protein band 4.1 like 4A)
- SLU7 (SLU7 homolog, splicing factor)
- LIN7C (lin-7 homolog C, crumbs cell polarity complex component)
- MAML1 (mastermind like transcriptional coactivator 1)
- BTRC (beta-transducin repeat containing E3 ubiquitin protein ligase)
- MFSD8 (major facilitator superfamily domain containing 8)
- MAPK8 (mitogen-activated protein kinase 8)
- UPK1B (uroplakin 1B)
- PDE7A (phosphodiesterase 7A)
- EXOC6B (exocyst complex component 6B)
- ANKRD13C (ankyrin repeat domain 13C)
- CHMP2B (charged multivesicular body protein 2B)
- PPP4R3A (protein phosphatase 4 regulatory subunit 3A)
- OSBPL5 (oxysterol binding protein like 5)
- FAM60A (family with sequence similarity 60 member A)
- PREX1 (phosphatidylinositol-3,4,5-trisphosphate dependent Rac exchange factor 1)
- TDG (thymine DNA glycosylase)
- HACD2 (3-hydroxyacyl-CoA dehydratase 2)
- USP12-like (ubiquitin specific peptidase 12-like)
- KCNJ6 (potassium inwardly rectifying channel subfamily J member 6)
- TOMM34 (translocase of outer mitochondrial membrane 34)
- DAGLA (diacylglycerol lipase alpha)
- UNC5D (unc-5 netrin receptor D)
- ZCCHC10 (zinc finger CCHC-type containing 10)
- ZMAT2 (zinc finger matrin-type 2)
- PSD3 (pleckstrin and Sec7 domain containing 3)
- FCN3 (ficolin 3)
- LCOR (ligand dependent nuclear receptor corepressor)
- SHQ1 (SHQ1, H/ACA ribonucleoprotein assembly factor)
- C1orf198 (C1orf198 homolog)
- CAMKK2 (calcium/calmodulin dependent protein kinase kinase 2)
- IP6K3 (inositol hexakisphosphate kinase 3)
- KCNA6 (potassium voltage-gated channel subfamily A member 6)
- UBP1 (upstream binding protein 1 (LBP-1a))
- PSMD9 (proteasome 26S subunit, non-ATPase 9)
- NF1 (neurofibromin 1)
- RALYL (RALY RNA binding protein-like)
- POLK (DNA polymerase kappa)
- MNX1 (motor neuron and pancreas homeobox 1)
- ZMAT4 (zinc finger matrin-type 4)
- ARHGAP17 (Rho GTPase activating protein 17)
- APCDD1L (APC down-regulated 1 like)
- SLC45A4 (solute carrier family 45 member 4)
- VASH1 (vasohibin 1)
- TSLIG3A (tRNA splicing ligase complex subunit 3A)
- ADCY2 (adenylate cyclase 2)
- SNX8 (sorting nexin 8)
- ZNF512B (zinc finger protein 512B)
- HEYL (hes related family bHLH transcription factor with YRPW motif like)
- SLC25A46 (solute carrier family 25 member 46)
- TTLL7 (tubulin tyrosine ligase like 7)
- LOC423499 (cell division cycle associated 4-like)
- RALGAPB (Ral GTPase activating protein non-catalytic beta subunit)
- UBE4B (ubiquitination factor E4B)
- KANSL3 (KAT8 regulatory NSL complex subunit 3)
- NSG1 (neuronal vesicle trafficking associated 1)
- PRKCB (protein kinase C beta)
- CRKL (CRK like proto-oncogene, adaptor protein)
- RGS6 (regulator of G protein signaling 6)
- USP9 (ubiquitin specific peptidase 9)
- CCDC6 (coiled-coil domain containing 6)
- CSMD2 (CUB and Sushi multiple domains 2)
- SPATA2 (spermatogenesis associated 2)
- MBNL1 (muscleblind like splicing regulator 1)
- APPBP2 (amyloid beta precursor protein binding protein 2)
- NAA60 (N-alpha-acetyltransferase 60, NatF catalytic subunit)
- ORMDL3 (ORMDL sphingolipid biosynthesis regulator 3)
- SPAG6 (sperm associated antigen 6)
- RRAS (related RAS viral (r-ras) oncogene homolog)
- CCDC28A (coiled-coil domain containing 28A)
- SFRP1 (secreted frizzled related protein 1)
- ADAMTS8 (ADAM metallopeptidase with thrombospondin type 1 motif 8)
- PTCHD1 (patched domain containing 1)
- SIMC1 (SUMO interacting motifs containing 1)
- SORCS3 (sortilin related VPS10 domain containing receptor 3)
- NCEH1 (neutral cholesterol ester hydrolase 1)
- LOC107049580 (bolA-like protein 1)
- MGA (MAX dimerization protein MGA)
- CCL36 (C-C motif chemokine ligand 33)
- PITPNM3 (PITPNM family member 3)
- PLEKHD1 (pleckstrin homology and coiled-coil domain containing D1)
- RAB35 (RAB35, member RAS oncogene family)

Transcript models since retired from RefSeq, score 80 or more (150):
XM_003640519, XM_003641286, XM_003642808, XM_003643835, XM_004935336, XM_004935372, XM_004937703, XM_004937706, XM_004940450, XM_004941065, XM_004941832, XM_004942659, XM_004943365, XM_004945256, XM_004945358, XM_004946986, XM_004946990, XM_004946993, XM_004947259, XM_004947452, XM_004949961, XM_015274672, XM_015275518, XM_015275687, XM_015275840,
XM_015276013, XM_015276553, XM_015276555, XM_015276556, XM_015276973, XM_015276975, XM_015277214, XM_015277216, XM_015277222, XM_015277446, XM_015278009, XM_015278010, XM_015278011, XM_015278297, XM_015279441, XM_015279446, XM_015279869, XM_015280942, XM_015281109, XM_015281719, XM_015281819, XM_015282720, XM_015282797, XM_015282800, XM_015282801,
XM_015282802, XM_015282803, XM_015282804, XM_015282830, XM_015283710, XM_015283865, XM_015283883, XM_015284687, XM_015284688, XM_015284689, XM_015284690, XM_015284806, XM_015284982, XM_015286063, XM_015286389, XM_015286508, XM_015286672, XM_015286929, XM_015286930, XM_015286931, XM_015286932, XM_015287492, XM_015287498, XM_015287560, XM_015287564,
XM_015287565, XM_015287588, XM_015288439, XM_015288644, XM_015288721, XM_015289164, XM_015289212, XM_015289410, XM_015290855, XM_015290856, XM_015290857, XM_015290860, XM_015290861, XM_015291041, XM_015291525, XM_015291599, XM_015292092, XM_015293331, XM_015293332, XM_015293618, XM_015293830, XM_015293831, XM_015293832, XM_015293882, XM_015293884,
XM_015293885, XM_015294643, XM_015294747, XM_015295215, XM_015295220, XM_015295614, XM_015296424, XM_015296425, XM_015296427, XM_015296428, XM_015296429, XM_015296430, XM_015296458, XM_015296607, XM_015296610, XM_015296612, XM_015296783, XM_015296784, XM_015296785, XM_015296786, XM_015296788, XM_015296879, XM_015297072, XM_015297451, XM_015297543,
XM_015297545, XM_015297546, XM_015298162, XM_015298561, XM_015299072, XM_015299073, XM_015299075, XM_015299077, XM_015299078, XM_015299079, XM_015299656, XM_015299763, XM_015299880, XM_015300041, XM_015300164, XM_015300165, XM_015301124, XM_414946, XM_416217, XM_417344, XM_418864, XM_420892, XM_421181, XM_422601, XM_425420

microRNA: gga-miR-7456-5p
